Retinal Disorders Superpanel (part 2 of 2)
Homo sapiens, PanelApp Australia gene panels (green: diagnostic grade; amber: borderline; red: low evidence)

Parent terms: is a Ophthalmological disorders

Genes on the panel, continued:
- MKKS: green, (biallelic; Bardet-Biedl syndrome 6 (MIM#605231)) PMID:10973251
- MKS1: green, (biallelic; Bardet-Biedl syndrome 13, MIM# 615990; MONDO:0014441) PMID:18327255 PMID:24608809; (biallelic)
- MMACHC: green, (biallelic; Methylmalonic aciduria and homocystinuria, cblC type	MIM#277400) PMID:28481040
- MORC2: green, (monoallelic; Developmental delay, impaired growth, dysmorphic facies, and axonal neuropathy, MIM# 619090) PMID:32693025
- MPDZ: amber, (biallelic; hydrocephalus, congenital, 2, with or without brain or eye anomalies MIM:615219) PMID:36594712 PMID:22159006
- MSTO1: green, (biallelic; Myopathy, mitochondrial, and ataxia MIM#617675) PMID:29339779 PMID:28544275
- MT-ATP6: green, (mitochondrial; Mitochondrial complex V (ATP synthase) deficiency, MONDO:0014471, MT-ATP6-related) PMID:40112238
- MT-CO1: green, (mitochondrial; Mitochondrial respiratory chain complex deficiency, MONDO:0000066, MT-CO1-related) PMID:30743023 PMID:39460813
- MT-CO2: green, (mitochondrial; Mitochondrial respiratory chain complex deficiency, MONDO:0000066, MT-CO2-related) PMID:34325999 PMID:30315213
- MT-ND1: green, (mitochondrial; Mitochondrial respiratory chain complex deficiency, MONDO:0000066, MT-ND1-related) PMID:39147111 PMID:36717040
- MT-ND3: green, (mitochondrial; Mitochondrial disease (MONDO:0044970), MT-ND3-related) PMID:1928099 PMID:14705112
- MT-ND4: green, (mitochondrial; Mitochondrial disease (MONDO:0044970), MT-ND4-related) PMID:12707444 PMID:16120329
- MT-ND4L: amber, (mitochondrial; Mitochondrial disease (MONDO:0044970), MT-ND4L-related) PMID:8680405 PMID:11935318
- MT-ND5: green, (mitochondrial; Mitochondrial disease (MONDO:0044970), MT-ND5-related) PMID:17400793 PMID:11938446
- MT-ND6: green, (mitochondrial; Mitochondrial disease (MONDO:0044970), MT-ND6-related) PMID:5576045 PMID:20019223
- MT-TC: amber, (mitochondrial; Mitochondrial disease (MONDO:0044970), MT-TC-related) PMID:8829635 PMID:9185178
- MT-TE (mitochondrially encoded tRNA glutamic acid): green, (mitochondrial; Mitochondrial disease (MONDO:0044970), MT-TE-related) PMID:8155739 PMID:21194154
- MT-TF: green, (mitochondrial; Mitochondrial disease (MONDO:0044970), MT-TF-related) PMID:14659412 PMID:9771776
- MT-TG: green, (mitochondrial; Mitochondrial disease (MONDO:0044970), MT-TG-related) PMID:8079988 PMID:9199564
- MT-TH: green, (mitochondrial; Mitochondrial disease (MONDO:0044970), MT-TH-related) PMID:12682337 PMID:14967777
- MT-TQ (mitochondrially encoded tRNA glutamine): amber, (mitochondrial; Mitochondrial disease (MONDO:0044970), MT-TQ-related) PMID:11171912 PMID:10996779
- MT-TR (mitochondrially encoded tRNA arginine): green, (mitochondrial; mitochondrial disease (MONDO:0044970), MT-TR-related) PMID:15286228 PMID:17588757
- MT-TS2: green, (mitochondrial; Mitochondrial disease (MONDO:0044970), MT-TS2-related) PMID:9792552 PMID:10090882
- MT-TT: green, (mitochondrial; Mitochondrial disease (MONDO:0044970), MT-TT-related) PMID:32083134 PMID:8769114
- MT-TW: green, (mitochondrial; Mitochondrial disease (MONDO:0044970), MT-TW-related) PMID:7695240 PMID:9266739
- MT-TY: green, (mitochondrial; Mitochondrial disease (MONDO:0044970), MT-TY-related) PMID:11071502 PMID:11756614
- MTPAP: red, (biallelic; Spastic ataxia 4, autosomal recessive 613672) PMID:20970105
- MTRFR (mitochondrial translation release factor in rescue): green, (biallelic; Combined oxidative phosphorylation deficiency 7; Spastic paraplegia 55, autosomal recessive) PMID:20598281 PMID:23188110
- MTTP: green, (biallelic; Abetalipoproteinemia, MIM# 200100)
- MVK: amber, (biallelic; Mevalonic aciduria; Hyper-IgD syndrome)
- MYO7A: green, (biallelic; Usher syndrome, type 1B, 276900) PMID:23559863 PMID:18181211
- NBAS: green, (biallelic; Short stature, optic nerve atrophy, and Pelger-Huet anomaly) PMID:26286438
- NDP: green, (x-linked; Exudative vitreoretinopathy 2, X-linked, MIM# 305390; Norrie disease, MIM# 310600)
- NDUFA12: green, (biallelic; isolated optic atrophy; MONDO:0003608)
- NDUFA7: red, (biallelic; Optic atrophy, MONDO:0003608, NDUFA7-related)
- NDUFS1: amber, (biallelic; Mitochondrial complex I deficiency, nuclear type 5, 618226) PMID:11349233 PMID:24952175
- NDUFS2: green, (biallelic; Mitochondrial complex I deficiency, nuclear type 6 - MIM#618228; Leber hereditary optic neuropathy, autosomal recessive 2, MIM# 620569) PMID:28031252 PMID:31411514
- NDUFS3: amber, (biallelic; Mitochondrial complex I deficiency, nuclear type 8 - MIM#618230) PMID:22499348 PMID:30140060
- NEK2: amber, (biallelic; ?Retinitis pigmentosa 67, 615565) PMID:24043777
- NEUROD1: green, (biallelic; Retinitis pigmentosa; Retinopathy) PMID:25477324 PMID:29521454
- NMNAT1: green, (biallelic; Leber congenital amaurosis 9	MIM#608553) PMID:22842230 PMID:17132048
- NPHP1: green, (biallelic)
- NPHP3: green, (biallelic)
- NPHP4: green, (biallelic)
- NR2E3: green, (biallelic; Enhanced S-cone syndrome, MIM# 268100) PMID:10655056 PMID:11071390; (biallelic; retinitis pigmentosa 37 MONDO:0012625) PMID:10655056 PMID:11071390
- NR2F1: green, (monoallelic; Bosch-Boonstra-Schaaf optic atrophy syndrome, MIM# 615722) PMID:32275123
- NRL: green, (both monoallelic and biallelic; Enhanced S-cone syndrome 2, MIM# 621371) PMID:39766861 PMID:36140584
- NYX: green, (x-linked; Night blindness, congenital stationary (complete), 1A, X-linked, 310500) PMID:11062471 PMID:11062472
- OAT: green, (biallelic; Gyrate atrophy of choroid and retina)
- OFD1: green, (x-linked; Retinitis pigmentosa 23, 300424; Joubert syndrome 10, 300804) PMID:28191358 PMID:22619378; (x-linked; Retinitis pigmentosa 23, 300424; Orofaciodigital syndrome I, 311200Simpson-Golabi-Behmel syndrome, type 2, 300209)
- OPA1: green, (both monoallelic and biallelic; OPA1-related optic atrophy with or without extraocular features, MONDO:0800181)
- OPA3: green, (monoallelic; Autosomal Dominant Optic Atrophy); (both monoallelic and biallelic (but biallelic mutations cause a more severe disease form); 3-methylglutaconic aciduria, type III (MGA3) (MIM#258501), AR; Optic atrophy 3 with cataract (MIM#165300), AD) PMID:25159689 PMID:31119193
- OPN1LW (opsin 1, long wave sensitive): green, (x-linked; Blue cone monochromacy MIM#303700; Colourblindness, protan MIM#303900) PMID:30679166 PMID:25168334
- OPN1MW: green, (x-linked; Blue cone monochromacy MIM#303700; Colourblindness, deutan MIM#303800) PMID:30679166 PMID:25168334
- OPN1SW: green, (monoallelic; Colorblindness, tritan MIM#190900) PMID:22065927 PMID:1531728
- OTX2: green, (monoallelic; autosomal-dominant pattern dystrophy of the retinal pigment epithelium; early onset retinal dystrophy)
- P3H2: green, (biallelic; Myopia, high, with cataract and vitreoretinal degeneration MIM#614292) PMID:21885030 PMID:24172257
- PAK2: red, (monoallelic; Knobloch syndrome 2 MIM#618458)
- PANK2: green, (biallelic; pantothenate kinase-associated neurodegeneration MONDO:0009319) PMID:11479594 PMID:15911822
- PAX2 (paired box 2): green, (monoallelic; Papillorenal syndrome, MIM# 120330)
- PAX6: green, (monoallelic; Foveal hypoplasia 1 MIM#136520)
- PBX1: red, (monoallelic; Congenital anomalies of kidney and urinary tract syndrome with or without hearing loss, abnormal ears, or developmental delay) PMID:29036646
- PCARE: green, (biallelic; Retinitis pigmentosa 54)
- PCDH15: green, (biallelic; Usher syndrome Type 1F; Usher syndrome, type 1D/F digenic) PMID:11398101 PMID:11487575
- PCYT1A (phosphate cytidylyltransferase 1A, choline): green, (biallelic; Spondylometaphyseal dysplasia with cone-rod dystrophy, 608940) PMID:24387990 PMID:24387991
- PDE6A: green, (biallelic; Retinitis pigmentosa 43, 613810) PMID:35033039 PMID:34926197
- PDE6B: green, (both monoallelic and biallelic; inherited retinal dystrophy MONDO:0019118) PMID:8394174 PMID:7599633; (monoallelic; Night blindness, congenital stationary, autosomal dominant 2, 163500; Retinitis pigmentosa) PMID:17044014 PMID:24760071
- PDE6C: green, (biallelic; Achromatopsia-5; Cone dystrophy 4, MIM# 613093) PMID:19615668 PMID:30080950; (biallelic; Cone dystrophy 4 MIM#613093) PMID:30679166
- PDE6G: amber, (biallelic; Retinitis pigmentosa 57, MIM#613582) PMID:20655036
- PDE6H: green, (biallelic; Achromatopsia 6 MIM#610024) PMID:22901948 | red, (monoallelic; Retinal Cone Dystrophy 3, 610024) PMID:30679166 PMID:15629837
- PDSS1: amber, (biallelic; Coenzyme Q10 deficiency, primary, 2, MIM#	614651) PMID:33285023
- PDXK: green, (biallelic; Axonal polyneuropathy; optic atrophy) PMID:32522499 PMID:31187503
- PDZD7: amber, (biallelic; Usher syndrome, type IIC, GPR98/PDZD7 digenic, 605472) PMID:20440071 PMID:19028668
- PEX1: green, (biallelic; Heimler syndrome 1, 234580); (biallelic; Heimler syndrome 1, 234580) PMID:32596134 PMID:31831025
- PEX2: green, (biallelic)
- PEX26: green, (biallelic; Heimler syndrome) PMID:28944237 PMID:33926089 | amber, (biallelic; Peroxisome biogenesis disorder 7A (Zellweger) MIM#614872; Peroxisome biogenesis disorder 7B MIM#614873) PMID:28944237
- PEX6: green, (biallelic; Heimler syndrome 2, 616617) PMID:27302843 PMID:32866347
- PEX7: green, (biallelic; Refsum disease)
- PHYH: green, (biallelic; Refsum disease)
- PISD: red, (biallelic; Liberfarb syndrome	MIM#618889) PMID:31263216
- PITPNM3 (PITPNM family member 3): red, (monoallelic; Cone-rod dystrophy 5, 600977) PMID:30679166 PMID:17377520; (monoallelic; Cone-rod dystrophy 5, 600977) PMID:22405330 PMID:17377520; (monoallelic; Cone-rod dystrophy 5, 600977) PMID:17377520 PMID:22405330
- PLA2G5: green, (biallelic; [Fleck retina, familial benign], MIM# 228980) PMID:22137173
- PLAA: amber, (biallelic; Neurodevelopmental disorder with progressive microcephaly, spasticity, and brain anomalies (MIM#617527)) PMID:28413018 PMID:28007986
- PLK4: green, (biallelic; Microcephaly and chorioretinopathy, autosomal recessive, 2, MIM# 616171) PMID:25344692 PMID:25320347
- PLOD3: green, (biallelic; Lysyl hydroxylase 3 deficiency, MIM#612394; Stickler-like phenotype with high myopia, midface hypoplasia, microretrognathia) PMID:18834968 PMID:30237576
- PMPCA: red, (biallelic; Spinocerebellar ataxia, autosomal recessive 2)
- PNPLA6: green, (biallelic; Retinal dystrophy-ataxia-pituitary hormone abnormality-hypogonadism syndrome MONDO:0100155) PMID:24355708 PMID:25033069
- POC1B: green, (biallelic; Cone-rod dystrophy 20, 615973); (biallelic; Cone-rod dystrophy 20, 615973) PMID:30679166
- POC5: green, (biallelic; Ciliopathy, MONDO:0005308, POC5-related) PMID:40590205 PMID:29272404 | amber, (biallelic; retinitis pigmentosa; short stature) PMID:29272404
- POLA2: green, (biallelic; Telomere biology syndrome MONDO:0100137) PMID:39616267
- POLG: amber, (biallelic; Mitochondrial DNA depletion syndrome 4A (Alpers type) 203700; Mitochondrial DNA depletion syndrome 4B (MNGIE type) 613662) PMID:31613174 PMID:20142534
- POMGNT1: green, (biallelic; Retinitis pigmentosa 76, MIM#617123) PMID:27391550 PMID:26908613
- PPIB: amber, (monoallelic; Optic atrophy (MONDO:0003608), PPIB-related) PMID:41045073
- PPP2R3C: green, (biallelic; Gonadal dysgenesis, dysmorphic facies, retinal dystrophy, and myopathy, OMIM # 618419) PMID:30893644 PMID:34714774
- PPT1: green, (biallelic; Ceroid lipofuscinosis, neuronal, 1, MIM#256730)
- PRCD: green, (biallelic; Retinitis pigmentosa 36, MIM# 610599) PMID:16938425 PMID:20507925
- PRDM13: green, (monoallelic; Macular dystrophy, North Carolina type, MIM#136550; Retinal dystrophy) PMID:29258872 PMID:28973654
- PRKCG: red, (monoallelic; Retinitis pigmentosa 11 MIM#600138) PMID:9545390 PMID:16828200
- PROM1: green, (both monoallelic and biallelic; Stargardt disease 4, 603786; Macular dystrophy, retinal, 2, 608051); (both monoallelic and biallelic; Retinitis pigmentosa 41, 612095; Cone-rod dystrophy 12, 612657); (both monoallelic and biallelic; Cone-rod dystrophy 12, 612657) PMID:30679166
- PRPF3: green, (monoallelic; Retinitis pigmentosa 18, MIM# 601414) PMID:11773002 PMID:27886254
- PRPF31: green, (monoallelic; Retinitis pigmentosa 11, 600138) PMID:32014492
- PRPF4: green, (monoallelic; Retinitis pigmentosa 70, MIM# 615922) PMID:24419317 PMID:25383878
- PRPF6: green, (monoallelic; Retinitis pigmentosa 60, MIM# 613983) PMID:21549338 PMID:32335390
- PRPF8: green, (monoallelic; Retinitis pigmentosa 13, MIM#600059; PRPF8-related retinopathy MONDO:0700234) PMID:17061239 PMID:11910553
- PRPH2: green, (both monoallelic and biallelic (but biallelic mutations cause a more severe disease form); PRPH2-related retinopathy MONDO:1040055) PMID:26061163 PMID:31618092; (both monoallelic and biallelic (but biallelic mutations cause a more severe disease form); PRPH2-related retinopathy MONDO:1040055); (monoallelic; Choroidal dystrophy, central areolar 2 MIM#613105) PMID:30679166
- PRPS1: green, (x-linked)
- PTCD3: green, (biallelic; Combined oxidative phosphorylation deficiency-51, MIM#619057; Intellectual disability) PMID:30607703 PMID:19427859
- RAB28: green, (biallelic; Cone-rod dystrophy 18, 615374) PMID:30679166 PMID:25356532
- RAX2: green, (both monoallelic and biallelic; Cone-rod dystrophy 11, MIM# 610381) PMID:30679166 PMID:15028672; (biallelic; Retinitis pigmentosa-95 (RP95), MIM#620102) PMID:30607024
- RBP3: green, (biallelic; Retinitis pigmentosa 66, 615233) PMID:19074801 PMID:25766589 | amber, (biallelic; Retinitis pigmentosa 66, 615233) PMID:25766589 PMID:19074801
- RBP4: green, (biallelic; Retinal dystrophy, iris coloboma, and comedogenic acne syndrome MIM#615147) PMID:23189188 PMID:9888420
- RCBTB1: green, (biallelic; Retinal dystrophy with or without extraocular anomalies MIM#617175) PMID:27486781
- RD3: green, (biallelic; Leber congenital amaurosis 12, 610612)
- RDH11 (retinol dehydrogenase 11): green, (biallelic; Retinal dystrophy, juvenile cataracts, and short stature syndrome, MIM# 616108) PMID:24916380 PMID:15634683
- RDH12: green, (biallelic; Leber congenital amaurosis 13, 612712; RDH12-related recessive retinopathy MONDO:0800099) PMID:15258582 PMID:32014858; (both monoallelic and biallelic; Leber congenital amaurosis 13, 612712)
- RDH5: green, (both monoallelic and biallelic; Fundus albipunctatus (MIM#136880); Congenital Stationary Night Blindness) PMID:15790919 PMID:14718298
- RDH8 (retinol dehydrogenase 8): red, (biallelic; Stargardt disease 5, MIM#	621259) PMID:37628710 PMID:18048336
- REEP6: green, (biallelic; Retinitis pigmentosa 77)
- RGR: red, (both monoallelic and biallelic; Retinitis pigmentosa 44, 613769) PMID:10581022 PMID:30347075
- RGS9: green, (biallelic; Bradyopsia MIM#608415) PMID:14702087 PMID:10676965
- RGS9BP: green, (biallelic; Bradyopsia MIM#608415) PMID:14702087 PMID:19818506
- RHO: green, (both monoallelic and biallelic; Retinitis pigmentosa 4, autosomal dominant or recessive, 613731; inherited retinal dystrophy MONDO:0019118) PMID:21174529 PMID:26887858; (both monoallelic and biallelic; Retinitis punctata albescens; Retinitis  pigmentosa)
- RIMS1: red, (monoallelic; Cone-rod dystrophy 7, 603649) PMID:30679166
- RIMS2: green, (biallelic; nystagmus; retinal dysfunction) PMID:32470375; (biallelic; Cone-rod synaptic disorder syndrome, congenital nonprogressive, MIM# 618970) PMID:32470375
- RLBP1: green, (both monoallelic and biallelic; Retinitis punctata  albescens; Newfoundland rod - cone dystrophy); (both monoallelic and biallelic; Fundus  albipunctatus; Newfoundland rod - cone dystrophy)
- RNU4-2: green, (monoallelic; Retinitis pigmentosa, MONDO:0019200, RNU4-2 related) PMID:39830270
- RNU4ATAC: green, (biallelic; Roifman syndrome, MIM#	616651; Lowry-Wood syndrome, MIM#	226960) PMID:2801768 PMID:29265708
- RNU6-1 (RNA, U6 small nuclear 1): green, (monoallelic; retinitis pigmentosa MONDO:0019200, RNU6-1-related) PMID:39830270
- RNU6-2: green, (monoallelic; Retinitis pigmentosa MONDO:0019200, RNU6-2-related) PMID:39830270
- RNU6-8: green, (monoallelic; Retinitis pigmentosa MONDO:0019200, RNU6-8-related) PMID:39830270
- RNU6-9: green, (monoallelic; retinitis pigmentosa MONDO:0019200, RNU6-9-related) PMID:39830270
- ROM1: green, (monoallelic; Retinitis pigmentosa 7, digenic, 608133) PMID:32036094 PMID:8202715
- RP1 (RP1 axonemal microtubule associated): green, (both monoallelic and biallelic; Retinitis pigmentosa 1, 180100)
- RP1L1: green, (biallelic; Occult macular dystrophy, 613587); (both monoallelic and biallelic; retinitis pigmentosa; Occult macular dystrophy, 613587) PMID:31833436 PMID:31236346
- RP2: green, (x-linked; Retinitis Pigmentosa, X-linked; Retinitis pigmentosa 2, 312600) PMID:9697692 PMID:10053026
- RP9: red, (monoallelic; Retinitis pigmentosa 9, 180104) PMID:16799052 PMID:16671097
- RPE65: green, (biallelic; Retinitis  pigmentosa 20; Leber congenital amaurosis 2, 204100)
- RPGR: green, (x-linked; Retinitis pigmentosa 3, 300029; Retinitis pigmentosa, X-linked, and sinorespiratory infections, with or without deafness, 300455); (x-linked; Cone-rod dystrophy, X-linked, 1, 304020) PMID:30679166; (x-linked; Cone-rod dystrophy, X-linked, 1, 304020; Macular degeneration, X-linked atrophic, 300834)
- RPGRIP1: green, (biallelic; Leber congenital amaurosis 6, 613826; Cone-rod dystrophy 13, 608194); (biallelic; Cone-rod dystrophy 13, 608194) PMID:30679166
- RPGRIP1L: green, (biallelic; Meckel syndrome 5; Joubert syndrome 7)
- RS1: green, (x-linked; Retinoschisis MONDO:0004579) PMID:20301401 PMID:25999676; (x-linked; Retinoschisis, MIM#312700; Developmental macular and foveal dystrophy (males with foveal schisis)) PMID:15932525 PMID:23453514
- RTN4IP1: green, (biallelic; Optic atrophy 10 with or without ataxia, mental retardation, and seizures) PMID:31077085
- SAG: green, (biallelic; Oguchi disease-1, MIM# 258100) PMID:7670478 PMID:9565049 | amber, (both monoallelic and biallelic; Retinitis pigmentosa 47, autosomal recessive MIM# 613758; Retinitis pigmentosa 96, autosomal dominant, MIM# 620228) PMID:28549094 PMID:33047631
- SAMD11: red, (biallelic; retinitis pigmentosa, MONDO:0019200, SAMD11-related) PMID:27734943
- SAMD7: green, (biallelic; Macular dystrophy with or without cone dysfunction, MIM# 620762) PMID:38272031
- SAXO6: green, (biallelic; Retinitis pigmentosa 108, MIM#	621637) PMID:41742423
- SCAPER: green, (biallelic; Intellectual developmental disorder and retinitis pigmentosa MIM#618195) PMID:28794130; (biallelic; Intellectual developmental disorder and retinitis pigmentosa, OMIM #618195; Bardet-Biedl syndrome) PMID:30723319 PMID:28794130 | red, (biallelic; Intellectual developmental disorder and retinitis pigmentosa MIM#618195) PMID:28794130 PMID:31069901
- SCLT1 (sodium channel and clathrin linker 1): green, (biallelic; Bardet Biedl syndrome; Senior-Loken syndrome) PMID:32253632 PMID:30425282 | red, (biallelic; Nonsyndromic retinitis pigmentosa) PMID:30425282
- SDCCAG8: green, (biallelic; Bardet-Biedl syndrome 16, MIM# 615993; MONDO:0014444) PMID:20835237 PMID:22626039
- SEMA4A: amber, (biallelic; Cone-rod dystrophy 10, 610283; Retinitis pigmentosa 35, 610282) PMID:16199541 PMID:28805479; (biallelic; Cone-rod dystrophy 10, 610283) PMID:30679166 PMID:16199541
- SLC24A1: green, (biallelic; Night blindness, congenital stationary (complete), 1D, autosomal recessive, 613830) | red, (biallelic; Night blindness, congenital stationary (complete), 1D, autosomal recessive; 613830) PMID:26822852 PMID:20850105
- SLC25A46: green, (unknown); (biallelic; Neuropathy, hereditary motor and sensory, type VIB (MIM#616505); Pontocerebellar hypoplasia, type 1E, MIM# 619303) PMID:26168012 PMID:28376086
- SLC27A3: red, (biallelic; Inherited neurodegenerative disorder, MONDO:0024237, SLC27A3-related)
- SLC29A3: amber, (biallelic; Histiocytosis-lymphadenopathy plus syndrome - MIM#602782)
- SLC37A3: green, (biallelic; Retinitis pigmentosa, MONDO:0019200, SLC37A3-related) PMID:28041643 PMID:35486108
- SLC38A8: green, (biallelic; Foveal hypoplasia 2, with or without optic nerve misrouting and/or anterior segment dysgenesis OMIM:609218; foveal hypoplasia - optic nerve decussation defect -) PMID:24045842 PMID:24290379
- SLC39A12: red, (biallelic; Retinitis pigmentosa, MONDO:0019200, SLC39A12-related)
- SLC44A1 (solute carrier family 44 member 1): green, (biallelic; Childhood onset degeneration; progressive ataxia) PMID:31855247
- SLC4A7: amber, (biallelic; Retinitis pigmentosa, MONDO:0019200, SLC4A7-related)
- SLC52A2: green, (biallelic; Brown-Vialetto-Van Laere syndrome 2) PMID:29961509
- SLC66A1: green, (biallelic; Retinitis pigmentosa, MONDO:0019200, PQLC2-related)
- SLC6A6: green, (biallelic; Hypotaurinemic retinal degeneration and cardiomyopathy MMI#145350) PMID:31345061 PMID:31903486
- SLC7A14: red, (biallelic; Retinitis pigmentosa 68, 615725 (3)) PMID:27028480 PMID:24670872
- SNF8: amber, (biallelic; Neurodevelopmental disorder plus optic atrophy, MIM# 620784) PMID:38423010
- SNRNP200: green, (monoallelic; Retinitis pigmentosa 33, MIM#610359; SNRNP200-related dominant retinopathy MONDO:0800098) PMID:23029027 PMID:26720483
- SPATA7 (spermatogenesis associated 7): green, (biallelic; Leber Congenital Amaurosis; Retinitis pigmentosa, juvenile, autosomal recessive, 604232) PMID:31908400 PMID:32799588
- SPG7: red, (monoallelic; Autosomal dominant mitochondrial disease, MONDO:MONDO:0044970) PMID:11222789 PMID:22571692
- SPP2: red, (monoallelic; Autosomal dominant retinitis pigmentosa) PMID:26459573
- SRD5A3: green, (biallelic; Congenital disorder of glycosylation, type Iq	MIM#612379) PMID:31638560
- SSBP1 (single stranded DNA binding protein 1): green, (both monoallelic and biallelic; Optic atrophy with or without extraocular phenotypes; Optic atrophy-13 with retinal and foveal abnormalities, MIM#165510) PMID:31298765 PMID:31479473
- STN1: green, (biallelic; Cerebroretinal microangiopathy with calcification and cysts 2, MIM#617341) PMID:27432940 PMID:32627942
- STX3: green, (biallelic; Retinal dystrophy and microvillus inclusion disease, MIM#619446) PMID:24726755 PMID:29266534
- SUPV3L1: green, (biallelic; Mitochondrial disease, MONDO:0044970, SUPV3L1-related) PMID:39596606 PMID:35023579
- TBC1D32: green, (biallelic; Retinitis pigmentosa 100, MIM#	621280) PMID:37768732 PMID:39930170
- TBCD: amber, (biallelic; Encephalopathy, progressive, early-onset, with brain atrophy and thin corpus callosum, MIM#617193) PMID:27666370 PMID:27666374
- TEAD1: amber, (monoallelic; Sveinsson chorioretinal atrophy MIM#108985) PMID:15016762 PMID:17689488
- THRB: amber, (monoallelic; Macular dystrophy, MONDO:0031166, THRB-related) PMID:40295579
- TIMM50 (translocase of inner mitochondrial membrane 50): amber, (biallelic; 3-methylglutaconic aciduria, type IX (MIM#617698)) PMID:27573165 PMID:31058414
- TIMM8A: green, (unknown) | amber, (x-linked; Mohr-Tranebjaerg syndrome (MIM#304700)) PMID:31903733 PMID:30634948
- TIMP3: green, (monoallelic; Sorsby fundus dystrophy, MIM# 136900) PMID:7894485 PMID:10854443
- TINF2: green, (monoallelic; Revesz syndrome, 268130) PMID:18252230 PMID:21477109
- TLCD3B: green, (biallelic; Cone-rod dystrophy 22, MIM# 619531; Maculopathy) PMID:33077892; (biallelic; Cone-rod dystrophy 22, MIM# 619531; Maculopathy)
- TMEM107: amber, (biallelic; Joubert syndrome 29 MIM#617562; Orofaciodigital syndrome XVI MIM#617563) PMID:26595381
- TMEM126A: green, (biallelic; Optic atrophy 7, MIM# 612989; MONDO:0013069) PMID:19327736 PMID:20405026
- TMEM216: green, (biallelic; Joubert syndrome 2, MIM# 608091) PMID:32687549 PMID:20512146; (biallelic; Retinitis pigmentosa, MONDO:0019200, TMEM216-related) PMID:39191256
- TMEM218: green, (biallelic; Joubert syndrome 39, MIM#619562; retinal dystrophy) PMID:33791682 PMID:25161209
- TMEM231: green, (biallelic; Joubert syndrome 20 MIM#614970) PMID:23012439 PMID:27449316
- TMEM237: green, (biallelic)
- TOMM7: green, (biallelic; Garg-Mishra progeroid syndrome, MIM# 620601) PMID:36299998 PMID:36282599
- TOPORS: green, (monoallelic; Retinitis pigmentosa 31, MIM#609923; TOPORS-related retinopathy MONDO:0700233) PMID:17924349 PMID:28041643
- TPP1 (tripeptidyl peptidase 1): green, (biallelic; Ceroid lipofuscinosis, neuronal, 2, OMIM #204500)
- TREX1: green, (monoallelic; Vasculopathy, retinal, with cerebral leukodystrophy, MIM# 192315) PMID:17660820
- TRIM32: red, (biallelic; Bardet-Biedl syndrome 11, MIM# 615988) PMID:16606853
- TRIM49: amber, (biallelic; retinitis pigmentosa MONDO:0019200) PMID:40956390
- TRNT1: green, (biallelic; Retinitis pigmentosa and erythrocytic microcytosis, MIM# 616959; Sideroblastic anemia with B-cell immunodeficiency, periodic fevers, and developmental delay, MI) PMID:26494905 PMID:28390992; (biallelic; Retinitis pigmentosa and erythrocytic microcytosis)
- TRPM1: green, (biallelic; Night blindness, congenital stationary (complete), 1C, autosomal recessive, 613216)
- TSPAN12: green, (monoallelic; Exudative vitreoretinopathy 5, MIM# 613310) PMID:20159111 PMID:20159112
- TTC8: green, (biallelic; Bardet-Biedl syndrome 8, MIM# 615985) PMID:14520415 PMID:19797195; (biallelic; Retinitis pigmentosa 51, 613464; Bardet-Biedl syndrome 8, 209900)
- TTLL5: green, (biallelic; Cone-rod dystrophy 19,615860) PMID:30679166
- TTPA (alpha tocopherol transfer protein): green, (unknown)
- TUB: amber, (biallelic; Retinal dystrophy and obesity, MIM# 616188) PMID:24375934 PMID:28852204
- TUBB4B: green, (monoallelic; Leber congenital amaurosis with early-onset deafness	MIM#617879; Primary ciliary dyskinesia, MONDO:0016575, TUBB4B-related) PMID:29198720
- TUBGCP4: green, (biallelic; Microcephaly and chorioretinopathy, autosomal recessive, 3, MIM# 616335) PMID:25817018 PMID:32270730
- TUBGCP6: green, (biallelic; Microcephaly and chorioretinopathy, autosomal recessive, 1, MIM# 251270) PMID:22279524 PMID:25344692
- TULP1: green, (biallelic; Leber congenital amaurosis 15, 613843; Retinitis pigmentosa 14, 600132)
- UBA5: red, (biallelic; Epileptic encephalopathy, early infantile, 44 (MIM#617132)) PMID:28965491 PMID:27545674
- UBAP1L: green, (biallelic; Retinal dystrophy, Zeitz-Han type, MIM# 621558) PMID:38420906
- UCHL1: green, (both monoallelic and biallelic; Spastic paraplegia 79, autosomal recessive (MIM#615491)) PMID:29735986 PMID:28007905
- UFM1 (ubiquitin fold modifier 1): green, (biallelic; Leukodystrophy, hypomyelinating, 14, MIM# 617899) PMID:28931644 PMID:29868776
- UNC119: amber, (monoallelic; Cone-rod dystrophy 24, MIM# 620342) PMID:30679166 PMID:11006213
- USH1C (USH1 protein network component harmonin): green, (biallelic; Usher syndrome, type 1C, 276904) PMID:10973247 PMID:10973248
- USH1G: green, (biallelic; Usher syndrome, type 1G, 606943)
- USH2A (usherin): green, (biallelic; Usher syndrome, type 2A, 276901; Retinitis pigmentosa 39, 613809) PMID:26927203 PMID:22135276; (biallelic; Retinitis pigmentosa 39, 613809; Usher syndrome, type 2A, 276901) PMID:12427073 PMID:20507924
- USP45: green, (biallelic; Lebers congenital amaurosis) PMID:30573563
- VCAN: green, (monoallelic; Wagner Syndrome); (monoallelic; Wagner syndrome 1, MIM# 143200) PMID:16877430 PMID:22739342
- VPS13B (vacuolar protein sorting 13 homolog B): green, (biallelic; Cohen syndrome MIM#216550) PMID:31580008 PMID:24334764
- VSX2: red, (biallelic; smooth irides; lens subluxation) PMID:24001013
- VWA8: green, (monoallelic; Retinitis pigmentosa 97, MIM#620422) PMID:37012052 PMID:40638000
- WDPCP: green, (biallelic) | red, (biallelic; Bardet-Biedl syndrome 15, MIM# 615992) PMID:20671153 PMID:25427950
- WDR19: green, (biallelic)
- WFS1: green, (both monoallelic and biallelic; Wolfram syndrome 1, autosomal recessive, MIM# 222300; Wolfram-like syndrome, autosomal dominant, MIM#614296); (unknown)
- WHRN: green, (biallelic; Usher syndrome, type 2D, 611383) PMID:17171570 PMID:21738389
- XXYLT1: amber, (biallelic; Inherited retinal dystrophy, MONDO:0019118, XXYLT1-related) PMID:42530953
- YME1L1: red, (biallelic; Optic atrophy 11 MIM#617302) PMID:27495975
- ZDHHC16: amber, (biallelic; neurodevelopmental disorder MONDO:0700092, ZDHHC16-related) PMID:39313616
- ZFYVE26: green, (biallelic; Spastic paraplegia 15, autosomal recessive MIM#270700) PMID:31385551 PMID:18394578
- ZNF124: red, (biallelic; Retinitis pigmentosa, MONDO:0019200, ZNF124-related) PMID:41708596
- ZNF408: green, (biallelic; Retinitis pigmentosa 72, MIM# 616469) PMID:25882705 PMID:34259982; (monoallelic; Exudative vitreoretinopathy 6, MIM# 616468) PMID:23716654 PMID:32530348
- ZNF423: red, (both monoallelic and biallelic; Joubert syndrome 19 (MIM#614844)) PMID:22863007 PMID:33531950
- ZNF513: amber, (biallelic; Retinitis pigmentosa 58, 613617)
- ZNHIT3 (zinc finger HIT-type containing 3): green, (biallelic; PEHO syndrome, MIM# 260565) PMID:28335020 PMID:28335020
